# essential tremor

Organism: Xenopus laevis
Source: Alliance of Genome Resources disease annotations
Evidence codes: IEA electronic annotation

A movement disorder that causes involuntary tremors, especially in the hands. It occurs alone without other neurological signs and symptoms.

Associated genes (6):
- hnmt.L (histamine N-methyltransferase L homeolog): implicated via orthology, IEA based on HNMT (Hsa)
- fus.S (FUS RNA binding protein S homeolog): implicated via orthology, IEA based on FUS (Hsa)
- mapt.L (microtubule associated protein tau L homeolog): implicated via orthology, IEA based on MAPT (Hsa)
- fus.L (FUS RNA binding protein L homeolog): implicated via orthology, IEA based on FUS (Hsa)
- mapt.S (microtubule associated protein tau S homeolog): implicated via orthology, IEA based on MAPT (Hsa)
- hnmt.S (histamine N-methyltransferase S homeolog): implicated via orthology, IEA based on HNMT (Hsa)

Further genes annotated to more specific terms (2):
- tenm4.L (teneurin transmembrane protein 4 L homeolog)
- tenm4.S (teneurin transmembrane protein 4 S homeolog)

Identifier: DOID:4990
Synonyms: benign essential tremor; benign essential tremors; essential tremors; familial tremor; familial tremors; hereditary essential tremor
Parent terms: is a Tremor
Child terms with annotated genes: essential tremor 4 (2); essential tremor 5 (2)
